GO term: large ribosomal subunit rRNA binding
Species: Dictyostelium discoideum
Database: Gene Ontology annotations
Description: Binding to large ribosomal subunit RNA (LSU rRNA), a constituent of the large ribosomal subunit. In S. cerevisiae, this is the 25S rRNA.
Identifier: GO:0070180
Synonyms: 25S rRNA binding; LSU rRNA binding
Parent terms: is a rRNA binding
Aspect: molecular function
Evidence codes: IBA biological aspect of ancestor

Genes annotated directly: enables, IBA (7):
rpl12, mrpl11, rpl23, rplP0, DDB_G0281839, mrpl14, DDB_G0289415
